# polyol transmembrane transporter activity

Organism: Bos taurus
Source: Gene Ontology annotations
Aspect: molecular function
Evidence codes: ISS sequence or structural similarity

Enables the transfer of a polyol from one side of a membrane to the other. A polyol is any polyhydric alcohol.

Genes annotated directly (1):
- AQP3 (aquaporin 3): enables, ISS

Further genes annotated to more specific terms (8):
SLC5A3, SLC5A11, AQP2, A0AAF6YHR7, AQP9, SLC2A13, AQP7, AQP1

Identifier: GO:0015166
Parent terms: is a transmembrane transporter activity
Child terms with annotated genes: myo-inositol transmembrane transporter activity (3); glycerol transmembrane transporter activity (6)
